Set: BL1822 (IRF3)
Species: Homo sapiens
Database: Harmonizome dataset NURSA Protein Complexes
Set type: protein complex
Association: protein-protein complex associations by identification of protein in complex recovered using IP-MS
Measurement: protein complex by immuno-precipitation followed by mass spectrometry

Genes (105):
EIF4A2 TUBB7P MTCL2 ELAVL4 CNOT7 ENO1 PSMA5 CNOT2 PUM1 EIF4A1 GAPVD1 CCT4 HSPA6 PRDX1 ARFGAP2 ACTG2 PATL1 CCT3 CCT6A XPO1 CCT5 FHL3 LDLRAP1 ACTG1 PCMTD1
RRM2 TUBB2A VIM SCYL2 NUDC CCT2 ANXA2 ARHGEF2 USO1 TRIM21 CAPNS1 HNRNPK ARHGAP1 HSPA1L FLYWCH2 TUBA1C IRF3 TUBA3E HSP90AA1 HSPA5 PLIN5 EIF4A3 TUBB HSP90AB1 PCMT1
ANP32CP DDX3X PFKP RPS3A EEF1A1 DDIT4 UBA52 CNOT1 KIF11 C4B SPTBN1 HSPD1 MAGED2 TANC1 DCD TUBB6 EIF4G1 CLASP1 EEF1A2 IQGAP1 RAVER1 RUVBL2 PCBP1 AHNAK FIRRM
FNBP4 RARS1 HSPA8 HEATR5A PCBP3 CNOT9 TUBB4B TUBA4A SRPK1 CCT8 RFC4 TPI1 HSPB1 PCBP2 SET KARS1 TRIP13 TKT RPLP0 DDX17 PLIN3 HSPA1B CCT7 RRN3 DNM3
HSPA2 DARS1 LDHA CLASP2 ANP32B
